Organism: Mus musculus
Source: MSigDB 2026.2.Mm, Mammalian Phenotype Ontology

Members (36):
- Abi3bp (ABI family member 3 binding protein)
- Aifm1 (apoptosis-inducing factor, mitochondrion-associated 1)
- Alkbh7 (alkB homolog 7)
- Apod (apolipoprotein D)
- Becn1 (beclin 1, autophagy related)
- Camk2n1 (calcium/calmodulin-dependent protein kinase II inhibitor 1)
- Cd74 (CD74 antigen (invariant polypeptide of major histocompatibility complex, class II antigen-associated))
- Cirbil (cardiac injury related BCLAF1-inhibiting lncRNA)
- Cirpil (cardiac ischemia reperfusion associated p53 interacting lncRNA)
- Creg1 (cellular repressor of E1A-stimulated genes 1)
- Fbxw5 (F-box and WD-40 domain protein 5)
- Fgf2 (fibroblast growth factor 2)
- Gdf15 (growth differentiation factor 15)
- Gsk3b (glycogen synthase kinase 3 beta)
- Hmox1 (heme oxygenase 1)
- Il10 (interleukin 10)
- Kit (Kit proto-oncogene receptor tyrosine kinase)
- Laptm4b (lysosomal-associated protein transmembrane 4B)
- Lims2 (LIM and senescent cell antigen like domains 2)
- Mapk1 (mitogen-activated protein kinase 1)
- Mif (macrophage migration inhibitory factor (glycosylation-inhibiting factor))
- Mir214 (microRNA 214)
- Mydgf (myeloid derived growth factor)
- Nol3 (nucleolar protein 3 (apoptosis repressor with CARD domain))
- Nos2 (nitric oxide synthase 2, inducible)
- Nt5e (5' nucleotidase, ecto)
- Pkn1 (protein kinase N1)
- Ppif (peptidylprolyl isomerase F (cyclophilin F))
- Prkce (protein kinase C, epsilon)
- Pten (phosphatase and tensin homolog)
- Sod1 (superoxide dismutase 1, soluble)
- Stat1 (signal transducer and activator of transcription 1)
- Tgm2 (transglutaminase 2, C polypeptide)
- Thbd (thrombomodulin)
- Tsc2 (TSC complex subunit 2)
- Ywhaq (tyrosine 3-monooxygenase/tryptophan 5-monooxygenase activation protein theta)

Set: MP_INCREASED_SUSCEPTIBILITY_TO_MYOCARDIAL_ISCHEMIC_INJURY
more severe response, such as increased incidence and/or size of necrotic tissue, to lack of adequate blood flow resulting from trauma or disease, to support the normal functioning of the myocardium compared to controls
Exact source: MP:0031217
